Organism: Homo sapiens
Source: DGIdb

Targets (6):
- ITGA5 (integrin subunit alpha 5): TdgClinicalTrial
- ITGAV (integrin subunit alpha V): TdgClinicalTrial
- ITGB1 (integrin subunit beta 1): TdgClinicalTrial
- ITGB3 (integrin subunit beta 3): TdgClinicalTrial
- ITGB5 (integrin subunit beta 5): TdgClinicalTrial
- ITGB6 (integrin subunit beta 6): TdgClinicalTrial

Compound: INTEGRIN RECEPTOR ANTAGONIST GLPG0187
